GO term: complement-mediated synapse pruning
Species: Homo sapiens
Database: Gene Ontology annotations
Description: Synaptic pruning mediated by complement system signaling.
Identifier: GO:0150062
Synonyms: complement-dependent synapse pruning
Parent terms: is a synapse pruning
Aspect: biological process
Evidence codes: IEA electronic annotation; ISS sequence or structural similarity

Genes annotated directly (4):
- C1QA (complement C1q A chain): involved in, ISS (part of vertebrate eye-specific patterning; part of neuron remodeling; occurs in dorsal lateral geniculate nucleus); IEA
- C3 (complement C3): involved in, ISS (part of vertebrate eye-specific patterning; part of neuron remodeling; occurs in dorsal lateral geniculate nucleus); IEA
- TREM2 (triggering receptor expressed on myeloid cells 2): involved in, ISS; IEA
- ITGAM (integrin subunit alpha M): involved in, ISS (occurs in dorsal lateral geniculate nucleus; results in maturation of retinal ganglion cell; part of vertebrate eye-specific patterning; occurs in post-embryonic organism)
